increased parotid gland size
Mus musculus, Mouse Genome Informatics, Mammalian Phenotype annotations of single-gene genotypes

increased size of either of the largest of the major salivary glands situated below and in front of each ear

Identifier: MP:0009531
Synonyms: enlarged parotid gland; increased external salivary gland size; increased glandula parotidea size; increased glandula parotis size
Parent terms: is a abnormal parotid gland morphology

Genes whose perturbation gives this phenotype (1):
- Kcnn4 (potassium intermediate/small conductance calcium-activated channel, subfamily N, member 4): Kcnn4<tm1Jemn>/Kcnn4<tm1Jemn> PMID:15347667
